Set: lead
Species: Homo sapiens
Database: Harmonizome dataset GeneRIF Biological Term Annotations
Set type: biological term
Association: gene-biological term associations from literature-supported statements describing functions of genes
Measurement: association by literature curation

Genes (1146):
CLEC4M, LATS2, AP2B1, CALHM1, ATR, ADRB2, ERBB3, SPG38, SLC2A2, SIRT1, BSG, MIR200C, NOX4, SRC, MC2R, TET2, APEX1, CRP, SIX6, BRCA1, EPHB4, PLIN1, HIF1AN, GJB2, SPAST,
FKRP, MYOF, ITGB1, RPS6KA1, IL4, FTMT, WLS, PLN, APOA1, COL17A1, OCRL, MBD3, OPRM1, PTH, WNT1, ESR2, LARS2, TNFSF11, CADM1, KIR2DS1, AKTIP, SOX18, ARL4A, TYR, MBL2,
BDNF, HSD11B2, NOTCH1, LAMA3, MBD3L1, CYP2D6, GSDME, MDM2, SPINK5, TRPM4, ATXN3, CST3, PLEC, ACE, CEP290, JAK2, PPP2R2B, PLCG1, TAAR6, TOR1A, F2R, NR5A1, KAT2B, DCN, NOTCH3,
GRB2, TERT, CYBB, DNASE1, INSR, ITGAX, IL1B, PLAU, XIAP, P2RX1, LPL, SOCS3, GCK, GLI2, CD274, MMP13, PIK3R1, SLC2A3, LEPR, CD37, IHH, HBB, PUS1, SLC1A3, TCN2,
CYP21A1P, STX1A, SYCP3, BIRC5, VCAM1, RAP1A, CYP2B6, PIK3CG, MMP9, MECP2, CYP26A1, SLC6A3, HMOX1, CATSPER1, RGS2, CR2, NUCLEOLIN, YY1, C1QBP, IDH2, RHOA, HLA-A, EGF, POU3F4, MAPK3,
TAF1, PRKAA1, CCR4, PPARD, RAC1, ALS2, HTT, KCNA5, SMAD3, FOXO1, EPHA2, NFIX, CLDN1, TPO, ALAD, AGT, CSF2, VCAN, MCFD2, IFI6, KRT12, HSPD1, CLDN7, CREM, LAMC2,
SRCAP, IFNG, VHL, SGCE, GTF2I, JUN, KCNQ4, MGP, NODAL, TGFB2, DKC1, SMN1, ITGB3, WAS, OLR1, CD34, UPF3B, PRKCZ, GJA5, F2, NINL, FXN, FOXL2, SEC63, PMP22,
CAMK2G, TMPRSS2, HIP1, YWHAE, LCK, ZNF239, CTBP1, NBN, MFGE8, RYR2, SREBF1, MAGI2, NR1H3, WFS1, PDCD1, CD59, ABCA1, PIK3CD, SDC1, MYH9, HTR2A, CYP1A1, TLR4, FASLG, GSTM1,
SLC4A1, RAD52, CLIP2, DIO2, HAX1, NELFE, TTR, LRP2, CD244, MTM1, FMR1, TRAP1, OTC, NCOA3, DHFR, KLK1, GJB1, SLC5A5, TRNT1, FGF8, PTGS2, CCN2, ANTXR2, NR2E3, MAPK1,
NT5E, TP53BP2, POLG, PRKACB, ITGAM, YAP1, LTBP2, ABCD1, GNAQ, MKI67, WDR36, IL18, CDKL3, NASP, RASSF5, HAMP, CD226, RHO, RHOH, CRYAB, MYH11, EPO, FLNC, ID2, RAB5A,
CEACAM6, HPGD, WNT7A, SCGB1A1, NIPBL, TLR2, AGPS, LAG3, TNF, PMEPA1, HCRT, LAMB3, INHA, TGFB1, CCDC8, CKAP4, MPL, BCAR3, FBXO32, VAPB, HSF1, CXCL8, SLC2A1, SLC26A5, FOXE1,
HMGA2, FCN3, FGG, CASP7, NOTCH2, IL6, CASQ2, KIR2DL2, DOK7, CHEK2, MYC, KNL1, KISS1, UBD, WNT9A, TP73, SFRP1, HMOX2, CCL11, DCTN1, PEBP1, DHX32, CYP27B1, FERMT1, ARX,
UMOD, HMGB1, TRPS1, NCAM1, GJA8, IL20, ATP7B, MIR30A, OPN1MW, CYP2R1, WFIKKN2, AVP, THOP1, CDK1, SRY, ADORA2B, MIR221, ERBB2, FAT4, CETP, GPR55, GHSR, MAPK14, FGFR1, CDK2,
PITX2, NELFA, CXCL12, IGF2, CXCR4, NTRK2, SLCO1B3, CASR, DDIT3, MTUS1, CCN6, MST1R, CLN6, PRRT2, CYP26B1, ITGA6, CYP3A4, KDM1A, CDK9, SLC20A2, ODC1, IL17F, TNNT2, CYP24A1, POMK,
TERF2, CCL2, RS1, SLC2A9, TNFRSF13C, EPCAM, ERG, TRPV4, CNMD, DLG3, FBN1, IRF6, PDGFRA, OSGIN1, NREP, LGALS3, APP, PSEN2, INS, IL27, HEXA, COMT, SAA1, CDK5R1, TNFRSF6B,
AKR1C2, ANXA2, EIF2AK2, TMBIM6, PRKD1, MS4A2, HNF1A, ADA, HLA-G, TRPV1, DSG3, MIR224, CHIA, ESR1, DYSF, FNBP1, PPARGC1A, PAX6, STAT1, ERN1, NPY, RUNX1, GRHL3, MIR191, PRKDC,
MBOAT4, STAT3, PNPLA2, EMD, UVSSA, SMAD2, RPS6KB1, ALCAM, GRN, MYOM1, RAB25, HCRTR1, PAX4, PDE4A, GRK2, CDK5, CAV1, NPHS2, MAPT, H2AX, ACTC1, BRAF, TRIM29, EDN1, DLD,
ABCC2, PRF1, SYK, ATP6V0A2, CYP17A1, NR1H4, BCL6, NELFB, FHIT, MIR142, EIF2S1, FGF23, CYP2C19, SNRPN, MERTK, PIK3R2, VASP, RYR1, NFAT5, MTRFR, HBG1, ADPGK, TUBB4B, MB, GSTT1,
NR0B1, ATP13A2, BCL10, REN, AIRE, BUB1B, MAPK8, MAF, BMPR2, FLCN, SCARB1, TNFRSF13B, DLC1, STK11, GP1BA, LDLR, ATXN7, MPO, NQO2, CYLD, CA9, KCNE2, BCL2L11, GSTP1, ABO,
MMP1, CD28, AGER, IGF1, RAC2, DMPK, IL12RB1, ALAS2, CD209, PSEN1, AXIN2, BAP1, PRKCI, MGMT, CD14, LRRK2, ZEB2, NLRP7, ACAT1, NPHS1, VAX2, TXNL4A, YBX1, NEWENTRY, NR3C1,
LTBP4, CDH13, API5, MIRLET7A1, PTP4A1, FLT3, ITGAV, TRIM63, CSF1R, AMN, MTMR2, PTER, THAP1, RB1, SEC23B, SOD1, ACP5, GTF2IRD1, MUTYH, BAK1, E2F3, CXCR3, TBCE, RASSF1, MIR145,
ADAMTS13, EZH2, ATP8B1, CAPNS1, RECK, SLC37A4, MRC1, MMP27, APOA5, BCR, IL2RB, CCL26, HTRA2, SELENON, PRDM2, AIM2, CCL5, BEST1, EFNB1, MIR222, HSPA5, CCHCR1, DNAL4, DNMT3A, PCSK9,
TPP1, GH1, LEP, IL2RA, SOX9, LAMA2, ACTA2, TDG, CLPTM1L, TRPC7, ADD2, GATAD2A, CDK6, F7, NEIL2, GCG, GATA4, SLC11A2, CSF3R, KLK3, CACNA1A, DOC2B, PPARG, TNFSF13B, RRM1,
GRIN1, MYCN, HOXC8, RARB, TLR7, IL17A, LMNA, IL6ST, ETV6, KEAP1, MIR200B, FAM20C, COL1A1, NEDD4, TF, MLH1, ABCA4, KCNJ2, DEFB103B, KDM4A, MEF2B, HDC, COX15, TP53, HCRTR2,
COL5A1, UGT1A4, C5AR1, BMP7, PGR, FHL2, AVPR2, MIR143, TNNI3, LIG3, GALR1, CPAP, NOS1, CAT, CEACAM1, PDPN, ABCG8, SCN1A, SETD7, TGFBI, LAMTOR1, PRKCD, ACKR1, TIMP1, CD36,
CP, FASN, BRCA2, CARD11, TXN, EYA4, IFNAR1, MYO1C, EPM2A, SERPINE1, ICAM1, KCNMA1, ABHD12, MYO5C, CHRNA5, DTNBP1, CD74, SLC3A1, EPHA1, APOM, P3H2, TREM2, HPSE, CABP4, CD177,
RNASET2, ERCC2, PRKAG2, FGA, DES, NOS3, AGTR1, AKT1, RETN, MYH7, EPHA5, CDKN1C, CHRNA4, CFTR, IRAK1, ABCG2, IL1RN, AQP4, PKD1, CEP192, CDKN1A, TAP1, TP63, DOCK8, PKHD1,
PTEN, GAD2, LYN, MIR34A, SELPLG, INHBB, WT1, BID, MTDH, MAP3K5, RTN4, HMCN1, C9orf72, TPMT, NUMB, TSHB, CTLA4, ACADS, VDR, SOCS1, NR2F1, ADIPOQ, PLA2G7, MIR219A1, HDAC6,
IL2, RRM2, NGF, FILIP1, ADORA2A, MIR34C, TECTA, BMAL1, BCL2, KLRD1, EFNB2, MICA, TNFSF15, LCMT1, GNRHR, DPAGT1, WNT16, DNMT1, CLDN4, FCGR2A, ATM, HBA2, SAT1, DYNC1H1, MAD2L1,
POMC, RPGR, CBL, OPA1, KL, NFE2L2, MTOR, SERPINB5, CASP4, TWIST1, CNGB3, ABCB1, AGL, F13A1, PAX3, FGF1, AJAP1, AQP8, HSPA4, TLR8, BLK, PRL, XPC, CPOX, NOS2,
GALNT5, CDH1, RNASE3, PCNA, DKK4, GOLM1, CDKN2A, IL24, HSP90AA1, MAPKAPK2, SEMA3A, IL10, PLK4, PROK1, RPS10, ROCK1, PORCN, BCAR1, TIAM1, LMAN1, GSK3B, NHS, WWOX, DDX20, HOXA5,
CAV3, RTN3, ACHE, SZT2, TUBB2B, SCNN1G, SLC6A4, BMI1, IKBKB, PON1, SKP2, DUOX1, DNMT3B, BSCL2, OBSL1, ALK, GALC, GRK5, HOXC13, HLA-DRB1, AKR1C1, TNFRSF1A, MTHFR, GJC2, PTP4A2,
INPP5E, TOP2A, PLA2G2A, KIT, ADAMTS4, MMP3, CRB1, NR1H2, DRD2, FANCA, HMGA1, LYZ, OCLN, ABCG1, S100A10, PPARA, ETS1, HSPA1A, MSTN, CHST3, MYOC, HPN, KRIT1, SLC29A1, MMP2,
FLT1, MYO7A, HP, IL5, CEBPE, ADIPOR2, EGR1, TFAP2A, IGF1R, BECN1, FOXO3, HBA1, GLCCI1, FGF10, TRAF7, MIR100, AKAP12, MTTP, IKBKG, PAX2, TBX21, NME2, PLEKHG5, NFKB1, APOB,
CASP8, IDUA, SHH, CHFR, VEGFC, RUNX2, CYBA, IL15, PLK1, DCLRE1C, ADAMTSL2, PTX3, KIF11, PFN1, VWF, TFF1, ZEB1, ZBTB16, LHCGR, ADIPOR1, CDKN1B, TYMP, MBD2, MT2A, GHRL,
ABCC1, SLC7A7, NCF4, CDH3, NXN, RCAN1, SBF2, ANO5, RBPJ, PIK3CA, FTO, CRYGD, CDK5R2, SCNN1B, FLNA, ONECUT1, DRD4, ABCG5, CYP7A1, SCT, CLDN2, EGFR, TJP1, PROM1, LAMP1,
OLA1, ACTB, PTPN1, CLEC1B, GLI3, RCOR1, PKM, IFIH1, MAP2K6, TGFA, PARK7, ABCC3, TNRC6A, FZD5, NDUFS1, CAMK4, FCER1A, MIR27B, FCGR3A, MSH2, CCNA1, CTAGE1, AGAP2, NAA10, GCSAM,
PLAUR, FLG, NF1, TGM2, DACH1, RIN1, TRPM6, TIAM2, ARSB, DAPK1, PTGIR, CSK, CITED4, ATP7A, HEXIM1, COPS6, SLC5A1, SPP1, MX1, ABCC6, SOX2, FBXW7, CD40, SOX10, CALM1,
TLR9, TERC, SLC4A11, IL19, KLRC1, STK25, F2RL1, LATS1, NFKBIA, STUB1, ITGB2, ISL1, RBFOX3, MMUT, FGF2, DNAJC3, ACO1, SUCLG1, NEK2, FGB, VCP, MMP14, CLDN16, GATA3, FCER2,
VPS35, MAPKAPK3, CEP152, PTGS1, TSHR, ARRB1, MIR218-1, DKK1, PRKCB, SLCO1B1, POU5F1, FKBP5, NHLRC1, TARDBP, SMPD1, MME, SLC15A2, MCOLN1, CXCL13, ID1, AP2M1, VNN1, PIP5K1C, USH1G, SQSTM1,
KCNQ3, HIF1A, SCN5A, PAK4, KCNAB2, TLR3, GP6, GATA1, TAFAZZIN, LIPE, PLAT, APOE, LPA, TTBK2, MET, SLC26A9, TPI1, NOD2, SHBG, ALB, CCND1, AR, CYP21A2, LRP5, CDC73,
TRIM21, S100A9, NIPA1, RPA1, VLDLR, ST6GAL1, KCNQ2, CUX1, UFM1, MAOB, SNCA, CORO1A, FOXP3, CEL, GCLC, CD1E, VEGFA, ANGPT2, MYB, TFAP2B, GGT1, BARD1, CNTNAP2, NTF4, MBD3L2,
NPC1L1, TBX5, PQBP1, KRAS, CX3CR1, CTAG1B, ADM, AUTS2, PLD1, DCHS1, F8, DAZ1, HRAS, MIR126, HFE, AICDA, BMP4, ATP6V1B1, MALT1, PROS1, TRPC3, DUOX2, RGS5, KRT18, GHR,
LGALS1, GAB2, ARAP1, TNFRSF11B, OGG1, PTCH1, SNAI1, NEDD4L, HNRNPD, LTA, COL4A5, VPS4B, MAPK9, AFP, L1CAM, SHC1, AHR, FAS, CASP3, ABL1, PRKCA, ZMPSTE24, SLC16A1, DEFB4A, IDO1,
HYCC1, ETV4, CCL22, CUL7, PCSK1, MITF, ATP6AP2, PDX1, CTNNB1, ENPP1, ALOX5, ZNF300, SCN9A, IRF5, STMN1, EPHB2, DGUOK, PBX1, PIAS4, DDB1, A4GALT, MYL9, POU1F1, OPN1LW, SFTPC,
IL1A, SYNE2, SAMHD1, ABCC11, PTPN11, EIF2B4, PTP4A3, GRIN2C, EIF2AK3, NELFCD, CFH, KCTD11, SLAMF7, HDAC2, HESX1, PKD2, ACLY, LINGO1, MIR152, GJA1, BACE1
